Compound: DEHYDRATED ALCOHOL
Species: Homo sapiens
Database: DGIdb

Targets (79):
- ADH4 (alcohol dehydrogenase 4 (class II), pi polypeptide): NCI
- ADH7 (alcohol dehydrogenase 7 (class IV), mu or sigma polypeptide): PharmGKB
- ALDH1A1 (aldehyde dehydrogenase 1 family member A1): PharmGKB
- ALDH2 (aldehyde dehydrogenase 2 family member): NCI
- ALDH3A1 (aldehyde dehydrogenase 3 family member A1): NCI
- ANKS1B (ankyrin repeat and sterile alpha motif domain containing 1B): PharmGKB
- APOA1 (apolipoprotein A1): NCI
- APOB (apolipoprotein B): NCI
- ARID4A (AT-rich interaction domain 4A): PharmGKB
- CACNA1C (calcium voltage-gated channel subunit alpha1 C): PharmGKB
- CADM2 (cell adhesion molecule 2): PharmGKB
- CAMK2B (calcium/calmodulin dependent protein kinase II beta): NCI
- CAT (catalase): PharmGKB
- CAV1 (caveolin 1): NCI
- CD55 (CD55 molecule (Cromer blood group)): NCI
- CHAT (choline O-acetyltransferase): NCI
- CHRNA4 (cholinergic receptor nicotinic alpha 4 subunit): PharmGKB
- CREB1 (cAMP responsive element binding protein 1): NCI
- CSF2 (colony stimulating factor 2): NCI
- CTLA4 (cytotoxic T-lymphocyte associated protein 4): NCI
- CYP1A2 (cytochrome P450 family 1 subfamily A member 2): PharmGKB
- CYP2D6 (cytochrome P450 family 2 subfamily D member 6 (gene/pseudogene)): PharmGKB
- DPP6 (dipeptidyl peptidase like 6): PharmGKB
- DRD2 (dopamine receptor D2): NCI
- DRD4 (dopamine receptor D4): PharmGKB
- DTYMK (deoxythymidylate kinase): NCI
- EGFR (epidermal growth factor receptor): NCI
- F2R (coagulation factor II thrombin receptor): NCI
- FGFR1 (fibroblast growth factor receptor 1): NCI
- FOS (Fos proto-oncogene, AP-1 transcription factor subunit): NCI
- FUT2 (fucosyltransferase 2 (H blood group)): PharmGKB
- GABRA1 (gamma-aminobutyric acid type A receptor subunit alpha1): TTD
- GCKR (glucokinase regulator): PharmGKB
- GCLC (glutamate-cysteine ligase catalytic subunit): NCI
- GDNF (glial cell derived neurotrophic factor): NCI
- GFER (growth factor, augmenter of liver regeneration): NCI
- GHSR (growth hormone secretagogue receptor): PharmGKB
- GRM5 (glutamate metabotropic receptor 5): NCI
- GSTP1 (glutathione S-transferase pi 1): NCI
- HTR3B (5-hydroxytryptamine receptor 3B): PharmGKB
- IGFBP1 (insulin like growth factor binding protein 1): NCI
- IL1R1 (interleukin 1 receptor type 1): NCI
- IRS1 (insulin receptor substrate 1): NCI
- ITGB2 (integrin subunit beta 2): NCI
- KLB (klotho beta): PharmGKB
- LIPC (lipase C, hepatic type): NCI
- MAP2K4 (mitogen-activated protein kinase kinase 4): PharmGKB
- MED19 (mediator complex subunit 19): PharmGKB
- MT1JP (metallothionein 1J, pseudogene): NCI
- MT2A (metallothionein 2A): NCI
- MTHFR (methylenetetrahydrofolate reductase): NCI
- NAPEPLD (N-acyl phosphatidylethanolamine phospholipase D): NCI
- NAT2 (N-acetyltransferase 2): NCI
- NFE2L2 (NFE2 like bZIP transcription factor 2): NCI
- NTS (neurotensin): NCI
- PDE4B (phosphodiesterase 4B): PharmGKB
- PGM1 (phosphoglucomutase 1): PharmGKB
- PNPLA3 (patatin like domain 3, 1-acylglycerol-3-phosphate O-acyltransferase): PharmGKB
- POU5F1 (POU class 5 homeobox 1): NCI
- PPA1 (inorganic pyrophosphatase 1): NCI
- PPARD (peroxisome proliferator activated receptor delta): NCI
- PRKCD (protein kinase C delta): NCI
- RABGAP1L (RAB GTPase activating protein 1 like): PharmGKB
- RNF112 (ring finger protein 112): NCI
- SDF4 (stromal cell derived factor 4): NCI
- SLC1A1 (solute carrier family 1 member 1): NCI
- SLC29A1 (solute carrier family 29 member 1 (Augustine blood group)): NCI
- SLC39A8 (solute carrier family 39 member 8): PharmGKB
- SLC4A8 (solute carrier family 4 member 8): PharmGKB
- SRPRB (SRP receptor subunit beta): PharmGKB
- TG (thyroglobulin): NCI
- TGM2 (transglutaminase 2): NCI
- THSD7B (thrombospondin type 1 domain containing 7B): PharmGKB
- TJP1 (tight junction protein 1): NCI
- TLR4 (toll like receptor 4): NCI
- TMX2 (thioredoxin related transmembrane protein 2): PharmGKB
- TNRC6A (trinucleotide repeat containing adaptor 6A): PharmGKB
- TRPV6 (transient receptor potential cation channel subfamily V member 6): activator; GuideToPharmacology
- UGT1A4 (UDP glucuronosyltransferase family 1 member A4): NCI
